Disease: Cowden syndrome 6
Species: Homo sapiens
Database: Rat Genome Database disease ontology annotations
Description: A Cowden syndrome that has material basis in heterozygous mutation in the AKT1 gene on chromosome 14q32.3.
Identifier: DOID:0081002
Synonyms: Cowden disease 6; CWS6
Parent terms: is a autosomal dominant disease; is a Cowden syndrome
Evidence codes: IAGP association of genotype and phenotype

Genes annotated directly (1):
- AKT1 (AKT serine/threonine kinase 1): IAGP from ClinVar; IAGP from OMIM; IAGP from ClinVar PMID:16199547; 9 more
